Organism: Rattus norvegicus
Source: Gene Ontology annotations
Aspect: cellular component
Evidence codes: IBA biological aspect of ancestor; IDA direct assay; IEA electronic annotation; ISO sequence orthology; ISS sequence or structural similarity

Genes annotated directly (4):
- Carhsp1 (calcium regulated heat stable protein 1): colocalizes with, ISS | part of, ISO
- Dis3l (DIS3-like exosome 3'-5' exoribonuclease): part of, ISS; IBA; IEA; ISO
- Exosc3 (exosome component 3): part of, IBA; IEA; ISO
- Gtpbp1 (GTP binding protein 1): part of, IDA PMID:21515746

Genes annotated directly: part of, IBA (7):
- Exosc2 (exosome component 2)
- Exosc1 (exosome component 1)
- Dis3 (DIS3 exosome endoribonuclease and 3'-5' exoribonuclease)
- Exosc6 (exosome component 6)
- Exosc4 (exosome component 4)
- Exosc8 (exosome component 8)
- Exosc9 (exosome component 9)

GO term: cytoplasmic exosome (RNase complex)
A ribonuclease complex that has 3-prime to 5-prime processive hydrolytic exoribonuclease activity producing 5-prime-phosphomonoesters. Participates in a multitude of cellular RNA processing and degradation events preventing nuclear export and/or translation of aberrant RNAs. Restricted to processing linear and circular single-stranded RNAs (ssRNA) only. RNAs with complex secondary structures may have to be unwound or pre-processed by co-factors prior to entering the complex, esp if the 3-prime end is structured.
Identifier: GO:0000177
Synonyms: cytoplasmic exosome (ribonuclease complex); cytoplasmic exosome multienzyme ribonuclease complex; prokaryotic exosome multienzyme ribonuclease complex
Parent terms: is a exosome (RNase complex); part of cytoplasm
